Organism: Homo sapiens
Source: Harmonizome dataset GO Biological Process Annotations 2025
Set type: biological process
Association: gene-biological process associations from curated gene annotations
Measurement: association by literature curation

Genes (7):
AMDHD1, CARNMT1, CARNS1, HAL, HECA, HNMT, UROC1

Gene list: L-histidine metabolic process
Link: http://amigo.geneontology.org/amigo/term/GO:0006547
